Organism: Homo sapiens
Source: Harmonizome dataset GeneSigDB Published Gene Signatures
Set type: PubMedID
Association: gene-PubMedID associations by PubMedID of publication reporting gene signature
Measurement: association by data aggregation

Genes (21):
CXCR6 CCL5 CCL20 CCL4 CXCL2 CCR2 CXCL9 XCL2 CCR6 CCR5 CCR1 XCL1 CCL3 CCL2 CXCR3 CX3CR1 CXCL5 CXCL11 CXCL13 CXCR4 CCL17

Set: 12946996-Table4
Study: PMID:12946996
Link: http://genesigdb.org/genesigdb/signaturedetail.jsp?signatureId=12946996-Table4
